MP_INCREASED_FOOD_INTAKE
Mus musculus, MSigDB 2026.2.Mm, Mammalian Phenotype Ontology

increase in the total number of calories/food amount taken in over time when compared to the normal state

Exact source: MP:0011939

Members (167):
Ccdc122, Cpe, Epm2a, Umod, Nhlh2, Slc5a2, Gm26330, Scg5, Ppp1r3g, Agrp, Tnks, Acacb, Ace, Sdc3, Mark4, Gfral, Cltrn, Osmr, Adipor2, Ffar1, Cdo1, Unc5c, Atp2b1, C5ar2, Nr1h4,
Gdf15, Hilpda, Gpr45, Tcf7l2, Pik3ca, Lipe, Clps, Bbs7, Acot13, Crtc1, Grn, Sap130, Ccdc7a, Pnpla7, Npy6r, Cyb5r4, Cbl, Hrh3, Sqstm1, Lmtk3, Alms1, Tardbp, Mpzl3, Adcy3, Pttg1,
Aldh3a2, Lypd3, Ush1c, Bbs10, Leprot, Cep19, Tub, Mstn, Nmu, Slc25a25, Gpr61, Lepr, Lztfl1, Irs2, Cox7a2, Hrh1, C3, Zeb1, Gt(ROSA)26Sor, Prkar2b, Apoc3, Ccdc198, Leap2, Pomc, Mchr1,
P2rx7, Ncor1, Bdnf, Otp, Npy2r, Dppa1, Bscl2, Rai1, Pcsk1, Hif1an, Ankrd26, Tlr5, Arnt2, Sirt7, Csf2, Lclat1, Gucy2c, Scd1, Npy5r, Lipa, Acot11, Fto, Fmo5, Nos2, Tmem18,
Gnas, Mboat4, Apoa4, Arv1, Pank1, Clic5, Bbs4, Arid5b, Itprid2, Ceacam2, Plekhn1, Gpr26, Ccdc80, Vegfd, Npbwr1, Pyy, Cav1, Mc4r, Bcat2, Prlh, Tafa1, Ins2, Myo7a, Cidec, Slurp1,
Cckbr, Bbs2, Ghr, Cd300lg, Snap25, C1qtnf9, Tuba3a, Tgfb1, Gpr50, Tlr2, Apoe, Brs3, Hdac4, Lep, Bbip1, Folh1, Becn2, Actb, Drd2, Plin1, Fxyd4, Ntsr1, Mrap2, Gfra2, Apmap,
Acer1, Pik3c2a, Adrb3, Sirt1, Hsd11b1, Agpat2, Cebpa, Bbs1, Sgk3, Il18, Atm, Prkag2, Nucks1, Hnf1a, Sim1, a, Htr2c
